ASCL1 mouse
Mus musculus, Enrichr library TRRUST Transcription Factors 2019

Set type: curated targets of a transcription factor
Resource: https://www.grnpedia.org/trrust/

Genes (9):
- Dll3 (delta like canonical Notch ligand 3)
- Pdgfra (platelet derived growth factor receptor, alpha polypeptide)
- Cdkn2d (cyclin dependent kinase inhibitor 2D)
- Bub1 (BUB1, mitotic checkpoint serine/threonine kinase)
- Dll4 (delta like canonical Notch ligand 4)
- Rnd3 (Rho family GTPase 3)
- Tph2 (tryptophan hydroxylase 2)
- Phox2a (paired-like homeobox 2a)
- Hes5 (hes family bHLH transcription factor 5)
